neurodegeneration
Homo sapiens, Harmonizome dataset GeneRIF Biological Term Annotations

a retrogressive impairment of function or destruction of neural tissue (Mammalian Phenotype Ontology, MP_0002229)

Set type: biological term
Association: gene-biological term associations from literature-supported statements describing functions of genes
Measurement: association by literature curation

Genes (207):
BAX, ALDH1A1, LGALS1, AK1, ATXN7, MIR494, VPS13A, SPAST, UCHL1, TBP, PICK1, SLC8A2, CNDP2, PLA2G6, GSK3B, MBP, FBXO7, KCNC3, AGTR2, CHAT, CAPN1, HMOX1, ATP13A2, DNMT1, BDNF,
MAPK3, MAPK13, FXN, SNCAIP, NOX4, NGF, ITGB1, CRH, PANK3, ATN1, COASY, TP53, ATF4, IL1RN, WDR45, GZMB, GBA1, TPI1, MMP3, HK1, GABRB2, PTGS2, TDP2, PRKAA1, RBP3,
FUS, PSEN1, SLC25A14, MIR21, GRN, NEWENTRY, CASP3, LDOC1, BECN1, USP8, UBQLN2, ADD1, CFL1, AGER, C19orf12, SETX, HAS2, TDP1, TSTD1, APEX1, APOE, CCR1, LTF, HYAL3, ABCA1,
FAS, ITPR1, CLU, TARDBP, PPT1, NPC1, HIBCH, HDAC6, PARL, CARD10, COMT, VPS35, CLP1, HEXB, C9orf72, TREM2, BOLA3, MIRLET7B, PARP1, ATXN3, SLC1A3, EIF2AK2, CHRNE, FA2H, KAT5,
GNAQ, PRPH, IL11, CDH2, CORT, CA8, RHOT1, AFG3L2, NFE2L2, TLR7, SELENOM, CDK5, CX3CR1, PANK2, CDC42, SORCS1, GLUL, CXCL12, SLC8A3, SLC7A11, PIN1, BCHE, LRRK2, STOX1, UCP2,
NGFR, MTDH, VSNL1, SPP1, RTN4, PCNA, PRKN, SERPINA1, ABL1, CCR5, MARK2, BACE1, RYR2, PARK7, TAF15, SLC1A1, GMFB, PINK1, TNF, EFHD2, ATM, FYN, C1QBP, HTRA2, GAN,
IL1B, RYR3, APOB, REG3A, ANP32A, ASIC2, MGRN1, PIK3C3, PABPN1, GSTM3, MAPK14, CCL2, PNPLA6, RHOT2, SLC1A2, HTT, ADAMTS1, NDUFAF6, APP, TP73, SLC18A2, MIR146A, KCNIP3, GLO1, HSPB1,
NTRK1, MAPT, SLC6A3, DPYSL2, GZMA, ATXN2, PPARGC1A, PIK3CG, PANK1, NUB1, TGM2, HIF1A, SQSTM1, SRSF7, BAG2, RCAN1, SNCA, HPCA, IL6, CKB, CTSD, CDK5R1, MMP9, CSPG4, OPTN,
NFIL3, PPARGC1B, DCTN1, PRNP, REST, ITGAV, TLR4
